# GOMF_3_BETA_HYDROXYSTEROID_3_DEHYDROGENASE_NADPPLUS_ACTIVITY

Organism: Mus musculus
Source: MSigDB 2026.2.Mm, GO molecular function

3-beta-hydroxysteroid 3-dehydrogenase (NADP+) activity

Members (21):
- Akr1c14 (aldo-keto reductase family 1, member C14)
- Hsd17b7 (hydroxysteroid (17-beta) dehydrogenase 7)
- Akr1c12 (aldo-keto reductase family 1, member C12)
- Hsd3b2 (hydroxy-delta-5-steroid dehydrogenase, 3 beta- and steroid delta-isomerase 2)
- Akr1c13 (aldo-keto reductase family 1, member C13)
- Hsd3b6 (hydroxy-delta-5-steroid dehydrogenase, 3 beta- and steroid delta-isomerase 6)
- Dhrs4 (dehydrogenase/reductase 4)
- Hsd3b1 (hydroxy-delta-5-steroid dehydrogenase, 3 beta- and steroid delta-isomerase 1)
- Hsd3b9 (hydroxy-delta-5-steroid dehydrogenase, 3 beta- and steroid delta-isomerase 9)
- Dhrs11 (dehydrogenase/reductase 11)
- Hsd17b6 (hydroxysteroid (17-beta) dehydrogenase 6)
- Akr1c19 (aldo-keto reductase family 1, member C19)
- Akr1c6 (aldo-keto reductase family 1, member C6)
- Cbr3 (carbonyl reductase 3)
- Hsd3b4 (hydroxy-delta-5-steroid dehydrogenase, 3 beta- and steroid delta-isomerase 4)
- Akr1c21 (aldo-keto reductase family 1, member C21)
- Akr1c18 (aldo-keto reductase family 1, member C18)
- Akr1c20 (aldo-keto reductase family 1, member C20)
- Akr1cl (aldo-keto reductase family 1, member C-like)
- Hsd3b5 (hydroxy-delta-5-steroid dehydrogenase, 3 beta- and steroid delta-isomerase 5)
- Hsd3b3 (hydroxy-delta-5-steroid dehydrogenase, 3 beta- and steroid delta-isomerase 3)

Exact source: GO:0000253
